# regulation of lipid metabolic process

Organism: Sus scrofa
Source: Gene Ontology annotations
Aspect: biological process
Evidence codes: IBA biological aspect of ancestor; IEA electronic annotation; ISS sequence or structural similarity

Any process that modulates the frequency, rate or extent of the chemical reactions and pathways involving lipids.

Genes annotated directly (3):
- ID2 (inhibitor of DNA binding 2): involved in, ISS
- PSAP (prosaposin): involved in, IBA
- PSAPL1 (prosaposin like 1): involved in, IBA; IEA

Genes annotated directly: involved in, IEA (11):
ANGPTL8 C1QTNF2 GPS2 HNF4A MTOR NCOA2 NR1D1 NR1D2 PRKAA2 ZFP69 ZFP92

Further genes annotated to more specific terms (164):
ABCA2, ABCA3, ABCD1, ABCD2, ABCG4, ABHD5, ABHD6, ACACB, ACSL3, ADIPOR1, ADRA2A, ADRB3, ANGPTL3, ANGPTL4, APOA4, APOA5, APOC3, APOD, APOE, APOH, AQP8, ARV1, ASAH1, ASXL3, AVIL,
BCKDK, BGLAP, BMP2, BMP6, BRCA1, C3, CD74, CES1, CGA, CHLSN, CIDEA, CIDEB, CIDEC, CLCN2, CNEP1R1, COP1, CREB1, CTDNEP1, CYP7A1, DCAF5, DGKH, DGKQ, DISP3, DNAJC19, EGR1,
ELOVL5, ENDOU, ENPP7, ERLIN2, F1RTW1, FANCD2OS, FGF1, FGF19, FGFR4, FMO5, FSHB, GGCX, GIP, GNB3, GPER1, GPIHBP1, H6PD, HTR2A, HTR2B, HTR2C, IFNG, INS, INSIG1, IRS1, IRS2,
KAT2B, KAT5, KIF12, KLHL25, LOC100510975, LONP2, LPCAT3, LPGAT1, MARCHF6, MBOAT7, MC2R, MFSD2A, MID1IP1, MLXIPL, MLYCD, MTMR2, MTMR3, MTMR9, NCOR1, NFKB1, NME1, NR0B1, NR1H3, NR1H4, ORMDL1,
ORMDL2, ORMDL3, PAK4, PAQR3, PCK1, PDE3B, PDGFB, PDK1, PDK2, PDK3, PDK4, PDPR, PGK1, PITPNM1, PITPNM2, PLA2G3, PLA2G6, PLAA, PLCH2, PLIN1, PNPLA2, PPARA, PPARD, PPARG, PRKAA1,
PRL, PRMT3, PROX1, PTGS2, RARRES2, SAA2, SAMD8, SCAP, SCARB1, SCT, SIK1, SIRT2, SIRT3, SIRT4, SLC22A13, SLC27A1, SLC45A3, SNAI1, SNAI2, SOX9, SPATA18, SPHK1, SPHK2, SREBF1, SREBF2,
STAR, STARD4, STAT5A, STAT5B, STUB1, THRSP, TMX1, TNF, TTC39B, TTC39D, TWIST1, TYSND1, UBR4, WDTC1

Identifier: GO:0019216
Synonyms: regulation of lipid metabolism
Parent terms: is a regulation of primary metabolic process
Regulates: regulates lipid metabolic process
Child terms with annotated genes: regulation of fatty acid metabolic process (50); regulation of steroid metabolic process (51); regulation of isoprenoid metabolic process (1); negative regulation of lipid metabolic process (50); positive regulation of lipid metabolic process (75); regulation of lipid biosynthetic process (113); regulation of lipid catabolic process (31); regulation of lipoprotein lipid oxidation (1); regulation of triglyceride metabolic process (22); regulation of phospholipid metabolic process (21)
